# gga-miR-1688

Organism: Gallus gallus
Source: miRDB v6.0
Method: targets predicted by MirTarget, scored from 50 to 100; a score above 80 is most likely real

Predicted targets, score 80 to 90 (29):
- NRXN1 (neurexin 1)
- CHD9 (chromodomain helicase DNA binding protein 9)
- ARHGAP39L (Rho GTPase activating protein 39 like)
- ABHD10 (abhydrolase domain containing 10)
- ABCC9 (ATP binding cassette subfamily C member 9)
- PRRG3 (proline rich and Gla domain 3)
- LRRC34 (leucine rich repeat containing 34)
- LOC770883 (lipase member M-like)
- KCNG4 (potassium voltage-gated channel modifier subfamily G member 4)
- AUH (AU RNA binding methylglutaconyl-CoA hydratase)
- CNDP2 (CNDP dipeptidase 2 (metallopeptidase M20 family))
- SYT9 (synaptotagmin IX)
- LOC418421 (suppressor of tumorigenicity 14 protein homolog)
- ALOX5AP (arachidonate 5-lipoxygenase activating protein)
- BFAR (bifunctional apoptosis regulator)
- RBM24 (RNA binding motif protein 24)
- N4BP2L1 (NEDD4 binding protein 2 like 1)
- USP6 (ubiquitin specific peptidase 6)
- SETBP1 (SET binding protein 1)
- BIRC2 (baculoviral IAP repeat containing 2)
- LOC101749275 (uncharacterized LOC101749275)
- MEOX2 (mesenchyme homeobox 2)
- EDIL3 (EGF like repeats and discoidin domains 3)
- LOC769866 (hypoxanthine-guanine phosphoribosyltransferase-like)
- FAM171A1 (family with sequence similarity 171, member A1)
- ARRDC3 (arrestin domain containing 3)
- ZFYVE9 (zinc finger FYVE-type containing 9)
- SLC9A9 (solute carrier family 9 member A9)
- KAT6A (lysine acetyltransferase 6A)

Predicted targets, score 90 to 100 (9):
- ZSWIM6 (zinc finger SWIM-type containing 6)
- UBE2D3 (ubiquitin conjugating enzyme E2 D3)
- LOC100857573 (dual specificity protein phosphatase 13 isoform MDSP-like)
- SERBP1 (SERPINE1 mRNA binding protein 1)
- BIRC6 (baculoviral IAP repeat containing 6)
- FBXL20 (F-box and leucine rich repeat protein 20)
- C3H1ORF115 (chromosome 3 open reading frame, human C1orf115)
- KIAA0825 (KIAA0825)
- SESN3 (sestrin 3)

Transcript models since retired from RefSeq, score 80 or more (39):
XM_015297731, XM_003642394, XM_015283761, XM_004949225, XM_015278029, XM_015292386, XM_015278026, XM_015293332, XM_015283762, XM_015292379, XM_015283763, XM_015291577, XM_015278018, XM_015273506, XM_015273531, XM_015283457, XM_015291593, XM_015278023, XM_015278027, XM_015291564, XM_015278019, XM_015300050, XM_015275130, XM_015283456, XM_004938296,
XM_015283765, XM_015300049, XM_015278022, XM_015291572, XM_015297738, XM_015291576, XM_015278538, XM_015278033, XM_004949224, XM_015278021, XM_015291583, XM_015278025, XM_015297700, NM_001079755
